Organism: Macaca mulatta
Source: Gene Ontology annotations
Aspect: biological process
Evidence codes: IBA biological aspect of ancestor; IEA electronic annotation

Genes annotated directly (4):
- FOLR1 (folate receptor alpha): involved in, IBA; IEA
- FOLR2 (folate receptor beta): involved in, IBA; IEA
- SLC19A1 (solute carrier family 19 member 1): involved in, IEA
- SLC46A1 (solute carrier family 46 member 1): involved in, IEA

Further genes annotated to more specific terms (2):
ABCC5 LRP2

GO term: folic acid transport
The directed movement of folic acid (pteroylglutamic acid) into, out of or within a cell, or between cells, by means of some agent such as a transporter or pore. Folic acid is widely distributed as a member of the vitamin B complex and is essential for the synthesis of purine and pyrimidines.
Identifier: GO:0015884
Synonyms: folate transport; vitamin B9 transport; vitamin M transport
Parent terms: is a dicarboxylic acid transport; is a vitamin transport; is a modified amino acid transport
Child terms with annotated genes: folate transmembrane transport (4)
